any people who have subdermal implants
Homo sapiens, Enrichr library Enrichr Users Contributed Lists 2020

Set type: gene lists contributed by users
Resource: https://maayanlab.cloud/Enrichr

Genes (83):
- MT3 (metallothionein 3)
- MDK (midkine)
- ISL1 (ISL LIM homeobox 1)
- ITGA11 (integrin subunit alpha 11)
- TIMP1 (TIMP metallopeptidase inhibitor 1)
- PIK3R5 (phosphoinositide-3-kinase regulatory subunit 5)
- CDH2 (cadherin 2)
- APOD (apolipoprotein D)
- ANGPT4 (angiopoietin 4)
- MYPN (myopalladin)
- OSBPL8 (oxysterol binding protein like 8)
- PTPRC (protein tyrosine phosphatase receptor type C)
- CCL3L3 (C-C motif chemokine ligand 3 like 3)
- LEF1 (lymphoid enhancer binding factor 1)
- P2RY1 (purinergic receptor P2Y1)
- RAC2 (Rac family small GTPase 2)
- FGR (FGR proto-oncogene, Src family tyrosine kinase)
- SOX10 (SRY-box transcription factor 10)
- EPB41L5 (erythrocyte membrane protein band 4.1 like 5)
- VEGFC (vascular endothelial growth factor C)
- ALOX12 (arachidonate 12-lipoxygenase, 12S type)
- VEGFD (vascular endothelial growth factor D)
- CCBE1 (collagen and calcium binding EGF domains 1)
- TBC1D24 (TBC1 domain family member 24)
- PTN (pleiotrophin)
- CCL18 (C-C motif chemokine ligand 18)
- MYOC (myocilin)
- THBS1 (thrombospondin 1)
- ITGA3 (integrin subunit alpha 3)
- STC2 (stanniocalcin 2)
- BUB1B-PAK6 (BUB1B-PAK6 readthrough)
- EPHA4 (EPH receptor A4)
- PIK3R3 (phosphoinositide-3-kinase regulatory subunit 3)
- SERPINE1 (serpin family E member 1)
- CCL20 (C-C motif chemokine ligand 20)
- CCL2 (C-C motif chemokine ligand 2)
- BLK (BLK proto-oncogene, Src family tyrosine kinase)
- EDN1 (endothelin 1)
- PTK7 (protein tyrosine kinase 7 (inactive))
- MYLK (myosin light chain kinase)
- FERMT3 (FERM domain containing kindlin 3)
- GPNMB (glycoprotein nmb)
- CCL24 (C-C motif chemokine ligand 24)
- JUP (junction plakoglobin)
- EMP2 (epithelial membrane protein 2)
- SFRP2 (secreted frizzled related protein 2)
- L1CAM (L1 cell adhesion molecule)
- WNT11 (Wnt family member 11)
- PLAU (plasminogen activator, urokinase)
- SACK1H (scaffolding CK1 anchoring protein H)
- IL12B (interleukin 12B)
- CCL3 (C-C motif chemokine ligand 3)
- PITX2 (paired like homeodomain 2)
- GRB7 (growth factor receptor bound protein 7)
- CCL7 (C-C motif chemokine ligand 7)
- CYP1B1 (cytochrome P450 family 1 subfamily B member 1)
- ACP5 (acid phosphatase 5, tartrate resistant)
- TNFAIP6 (TNF alpha induced protein 6)
- ANKRD2 (ankyrin repeat domain 2)
- SYNPO2 (synaptopodin 2)
- SPATA13 (spermatogenesis associated 13)
- ITGB3 (integrin subunit beta 3)
- TPM1 (tropomyosin 1)
- HCK (HCK proto-oncogene, Src family tyrosine kinase)
- STAP1 (signal transducing adaptor family member 1)
- NEXN (nexilin F-actin binding protein)
- PRDX5 (peroxiredoxin 5)
- LCP1 (lymphocyte cytosolic protein 1)
- VANGL2 (VANGL planar cell polarity protein 2)
- IGFBP3 (insulin like growth factor binding protein 3)
- PDGFB (platelet derived growth factor subunit B)
- FOXE1 (forkhead box E1)
- UNC5C (unc-5 netrin receptor C)
- AMOT (angiomotin)
- SDC4 (syndecan 4)
- GLIPR2 (GLI pathogenesis related 2)
- LGALS3 (galectin 3)
- CCL3L1 (C-C motif chemokine ligand 3 like 1)
- MAPK13 (mitogen-activated protein kinase 13)
- JAK2 (Janus kinase 2)
- PTP4A3 (protein tyrosine phosphatase 4A3)
- TNS3 (tensin 3)
- PAK6 (p21 (RAC1) activated kinase 6)
